# BL9173 (MALT1)

Organism: Homo sapiens
Source: Harmonizome dataset NURSA Protein Complexes
Set type: protein complex
Association: protein-protein complex associations by identification of protein in complex recovered using IP-MS
Measurement: protein complex by immuno-precipitation followed by mass spectrometry

Genes (152):
ACACA ACTB ACTG1 ACTG2 ACTL6A ANLN API5 APPL1 ATP5F1B BAG6 BANF1 BCL10 CCAR2 CCT4 CCT5 CCT8 CKAP5 CLTC CPD DCD DDX17 DDX19B DDX39A DDX3Y DDX5
DNAJA1 DNM1L DOCK7 DSG1 DSP EEF1A1 EEF1A2 EEF1G EFTUD2 EIF4A1 EIF4A3 ELAVL1 EXOSC10 EXOSC4 FASN FEN1 FHL3 FLG2 FLNA GCN1 GTF2I GTF2IRD1 GTF3C3 H2AC14 H2BC12
H3C13 H4C1 HCFC1 HDAC1 HLTF HNRNPK HNRNPM HNRNPU HRNR HSP90AA1 HSP90AB1 HSPA1A HSPA1B HSPA5 HSPA6 HSPA8 HSPB1 IARS1 IQGAP1 JUP KAT8 KHDRBS1 KIF2C KPNA1 LMNA
LRCH1 LYZ MAD1L1 MALT1 MATR3 MKI67 MORC2 MSH2 MSH6 MSL2 MSL3 NDRG1 NIBAN2 NPM1 NUCLEOLIN NUDC NUDT21 NUMA1 PARP1 PCBP1 PCBP2 PCMTD1 PHGDH POLDIP3 POLR2E
PRPF19 PTBP1 PUF60 RAB37 RAB5A RACGAP1 RAD50 RBBP4 RFC2 RFC3 RFC4 RFC5 RPL11 RPL7 RPLP0 RPLP2 RPS2 RPS3 RPS4X RUVBL1 RUVBL2 SCRIB SEC13 SEPTIN8 SEPTIN9
SFPQ SHMT1 SMARCC2 SMC1A SNRPB SPTBN1 SRRM2 TARDBP TOP2A TPR TRIM28 TRIP13 TUBA1C TUBA3E TUBA4A TUBB TUBB2A TUBB4B TUBB6 UBAP2L UBQLN1 VIM WAPL WRNIP1 YWHAE
ZBTB21 ZFP36L2
